# decreased alpha-beta T cell number

Organism: Mus musculus
Source: Mouse Genome Informatics, Mammalian Phenotype annotations of single-gene genotypes

reduced number of T cells that expresses an alpha-beta T cell receptor complex

Genes whose perturbation gives this phenotype (20):
- Ccl21a (C-C motif chemokine ligand 21 (serine)): Ccl21a<tm1Yout>/Ccl21a<tm1Yout> PMID:28611158
- Cd44 (CD44 antigen): Cd44<M1Btlr>/Cd44<M1Btlr>
- Cog6 (component of oligomeric golgi complex 6): Cog6<tm1a(EUCOMM)Wtsi>/Cog6<tm1a(EUCOMM)Wtsi>
- Ctsl (cathepsin L): Ctsl<m1Btlr>/Ctsl<m1Btlr>
- Gmds (GDP-mannose 4, 6-dehydratase): Gmds<tm1a(KOMP)Wtsi>/Gmds<tm1a(KOMP)Wtsi>
- Inpp5d (inositol polyphosphate-5-phosphatase D): Inpp5d<m5Btlr>/Inpp5d<m5Btlr>
- Ltbr (lymphotoxin B receptor): Ltbr<m4Btlr>/Ltbr<m4Btlr>
- Mirc1: Mirc1<tm1.1Aven>/Mirc1<tm1.1Aven> PMID:26029871; Mirc1<tm3.1Aven>/Mirc1<tm3.1Aven> PMID:26029871
- Ncf2 (neutrophil cytosolic factor 2): Ncf2<tm1a(EUCOMM)Wtsi>/Ncf2<tm1a(EUCOMM)Wtsi>
- Nckap1l (NCK associated protein 1 like): Nckap1l<m1Btlr>/Nckap1l<m1Btlr>
- Nup210 (nucleoporin 210): Nup210<tm1b(EUCOMM)Hmgu>/Nup210<tm1b(EUCOMM)Hmgu> PMID:30323813
- Ppp3cb (protein phosphatase 3, catalytic subunit, beta isoform): Ppp3cb<M6Btlr>/Ppp3cb<M6Btlr>
- Prkdc (protein kinase, DNA activated, catalytic polypeptide): Prkdc<m18Btlr>/Prkdc<m18Btlr>
- Ptprc (protein tyrosine phosphatase receptor type C): Ptprc<m7Btlr>/Ptprc<m7Btlr>
- Rac2 (Rac family small GTPase 2): Rac2<M4Btlr>/Rac2<M4Btlr>; Rac2<M4Btlr>/Rac2<+>; Rac2<em1Shl>/Rac2<+> PMID:30723080
- Rel (Rel proto-oncogene, NFKB subunit): Rel<M2Btlr>/Rel<M2Btlr>
- Sik3 (SIK family kinase 3): Sik3<tm1a(EUCOMM)Hmgu>/Sik3<tm1a(EUCOMM)Hmgu>
- Themis (thymocyte selection associated): Themis<m5Btlr>/Themis<m5Btlr>
- Tmem126a (transmembrane protein 126A): Tmem126a<tm1a(EUCOMM)Wtsi>/Tmem126a<tm1a(EUCOMM)Wtsi>
- Traf2 (TNF receptor-associated factor 2): Traf2<tm1a(EUCOMM)Wtsi>/Traf2<+>

Further genes annotated to more specific terms (290):
1700016L21Rik 9430015G10Rik Abcg8 Acp2 Adam28 Agk Aldh2 Ap1g1 Apbb1ip Arhgap45 Arhgef1 Arhgef6 Arid5a Arpc1b Asah1 Asb7 Asxl1 Atm B2m Bach2 Bahd1 Batf Bcl11a Bcl2 Bcl3
Bcl6 Bclaf1 Bmf Brd2 Cadm1 Card11 Casp8 Ccdc88b Ccl5 Ccr1 Ccr2 Ccr6 Ccr7 Cd1 Cd247 Cd27 Cd274 Cd28 Cd38 Cd3d Cd3e Cd3g Cd4 Cd5 Cd69
Cd70 Cd74 Cd83 Cd84 Cd8a Cd8b1 Cdk6 Chi3l1 Ciita Cimap2 Clpp Cmtm4 Coro1a Coxfa4l3 Cpm Cxcl10 Cxcr2 Cyld Dcaf15 Dck Dclre1c Dgkz Diaph1 Dicer1 Dll1
Dock2 Dock8 Dph6 Duoxa2 Ebf1 Ebi3 Elk4 Elmo1 Esr1 Ets1 Fam234b Fas Fbxo7 Fcrl2 Ferry3 Foxn1 Foxp3 Gimap1 Gimap5 Gm5148 Gpatch4 Gper1 Gpr15 Gpr18 Gpr83
Grap2 Grk6 Gt(ROSA)26Sor H2 H2-Aa H2-Ab1 H2-DMa H2-K1 Hax1 Hbs1l Hcn2 Hcst Hivep2 Hnrnpll Icos Id2 Ifngr1 Ighm Ikbkb Ikzf1 Il13 Il15 Il15ra Il17a Il17c
Il2 Il21 Il21r Il25 Il27 Il2rb Il2rg Il36g Il4ra Il5ra Il7r Irf1 Irf5 Irf8 Itfg2 Itgad Itgal Itgam Itgb2 Itgb7 Itk Itpkb Jak3 Kdelr1 Klhl6
Klrc1 Kras Krtap8-1 Lair1 Lat Lbr Lck Lcp2 Lep Lepr Lig4 Lmbr1l Lrfn2 Lrrc8a Lyg1 m3Hefl Marchf6 Mavs Mcl1 Mdm4 Mgl2 Mir155 Mirc14 Mmp19 Msi2
Msn Mtor Myd88 Nbn Ncaph2 Ncr1 Ndst3 Nek8 Nfatc2ip Nfe2l2 Nfkb1 Nfkb2 Nfkbia Nkg7 Nkx2-3 Nlrc5 Nlrp1a Npy1r Nr3c1 Nrbp1 Nub1 Nup98 P2rx5 Pax1 Paxx
Pbx1 Pdcd1 Pdcd1lg2 Pik3cg Pla2g10 Pnp Ppm1d Prdm11 Prkch Prkcq Prr7 Prss50 Psmb10 Psmb11 Psmb9 Ptpn2 Ptpn6 Rag1 Rag2 Rasa3 Rasgrp1 Rassf2 Rfx5 Rhoh Rnf8
Rorc Rpl22 Runx1 Ruvbl2 Rwdd1 Samd3 Sema4d Serf1 Serpina3g Sgpl1 Sgsm1 Sh2d1a Sharpin Shcbp1 Siglecg Siglech Sirt1 Sit1 Slc1a5 Slfn2 Snrnp40 Sp3 Spi1 Spns2 St8sia1
Stat1 Stat2 Stat5b Stat6 Stk4 Sytl1 Tap1 Tap2 Tapbp Tarm1 Tbx21 Tcf12 Tcf7 Tcra Tcrb Tespa1 Tgfb1 Ticam1 Tmc6 Tmc8 Tmem127 Tmprss6 Tnfrsf9 Tnfsf15 Tox
Tpp2 Traf3ip3 Trp53bp1 Txnip Urah Usp12 Vav1 Xrcc5 Zap70 Zbtb1 Zbtb7b Zc3h12c Zeb1 Zfp335 Zranb1

Identifier: MP:0012765
Parent terms: is a decreased T cell number; is a abnormal alpha-beta T cell number
Child terms with annotated genes: decreased CD4-positive, alpha-beta T cell number (224); decreased CD8-positive, alpha-beta T cell number (209)
